early-onset vitamin B6-dependent epilepsy 1
Danio rerio, Alliance of Genome Resources disease annotations

A pyridoxine-dependent epilepsy that has material basis in homozygous or compound heterozygous mutation in the PLPBP gene on chromosome 8p11.23.

Identifier: DOID:0080769
Synonyms: EPEO1; EPILEPSY, EARLY-ONSET, 1, VITAMIN B6-DEPENDENT; EPVB6D; PDE-PLPBP; PLPBP-RELATED CONDITION
Parent terms: is a pyridoxine-dependent epilepsy
Evidence codes: IEA electronic annotation; TAS traceable author statement

Associated genes (1):
- plpbp (pyridoxal phosphate binding protein): implicated, TAS (ot101) PMID:30668673 | implicated via orthology, IEA based on PLPBP (Hsa), YBL036C (Sce)
